Organism: Mus musculus
Source: miEAA, TransmiR Transcription factors precursor

microRNAs (1):
- mmu-mir-142a

microRNA set: Mal1
